Organism: Drosophila melanogaster
Source: FlyBase gene groups

Members (12):
- NimA (Nimrod A)
- NimB4 (Nimrod B4)
- NimC4 (Nimrod C4)
- NimC1 (Nimrod C1)
- NimB5 (Nimrod B5)
- NimC2 (Nimrod C2)
- NimC3 (Nimrod C3)
- NimB2 (Nimrod B2)
- drpr (draper)
- NimB1 (Nimrod B1)
- eater (eater)
- NimB3 (Nimrod B3)

Gene group: Nimrod-type receptors (NIMR)
Identifier: FBgg0000204
Parent terms: subgroup of Scavenger-like receptors (SCAVL)
